apical part of cell
Sus scrofa, Gene Ontology annotations

The region of a polarized cell that forms a tip or is distal to a base. For example, in a polarized epithelial cell, the apical region has an exposed surface and lies opposite to the basal lamina that separates the epithelium from other tissue.

Identifier: GO:0045177
Synonyms: apical region of cell
Parent terms: is a cellular anatomical structure
Child terms with annotated genes: brush border (62); apical plasma membrane (311); apical cytoplasm (4); basal body patch (1)
Aspect: cellular component
Further genes annotated only to more specific terms: 311
Evidence codes: IBA biological aspect of ancestor; IDA direct assay; IEA electronic annotation; ISS sequence or structural similarity

Genes annotated directly (4):
- AQP1 (aquaporin 1): located in, IEA; ISS
- DPEP1 (dipeptidase 1): located in, IEA; ISS
- DUOX2 (dual oxidase 2): located in, ISS
- FLOT1 (flotillin 1): located in, IDA (part of sperm; exists during sperm capacitation) PMID:24377861

Genes annotated directly: located in, IEA (50):
ABCG5, ACTG1, ADGRF5, AQP8, ARHGEF18, ATP6V0A4, BYSL, C5AR1, C5AR2, CDC42, CETN2, CHL1, CLCN5, CLIC4, CRB3, CTNNB1, DCHS1, DUOXA2, DVL2, DYNC2H1, DYNC2LI1, EMP2, ENPEP, FAP, FAT4,
FZD3, FZD6, HFE, HOMER2, IFIT5, JAG1, LRP2, MGAM, MGAM2, NEDD1, NUMB, PARD6B, PCM1, PDZK1, PLAT, PRKCI, REN, SI, SIPA1L3, SLC1A1, SLC4A9, SPP1, TUBG2, VASH1, VCAM1

Genes annotated directly: is active in, IBA | located in, IEA (4):
EPB41L4B, NF2, EZR, PATJ

Genes annotated directly: is active in, IBA (8):
CDH2, SVBP, MSN, FRMPD2, LOC100519023, CA2, MPDZ, RDX

Genes annotated directly: is active in, IEA (6):
SERPINB5 CRB2 KCNQ1 CRB1 PALS1 IRF6
